anchoring junction
Arabidopsis thaliana, Gene Ontology annotations

A cell junction that mechanically attaches a cell (and its cytoskeleton) to neighboring cells or to the extracellular matrix.

Identifier: GO:0070161
Synonyms: anchoring cell junction
Parent terms: is a cell junction
Child terms with annotated genes: cell-cell junction (932)
Aspect: cellular component
Further genes annotated only to more specific terms: 931
Evidence codes: EXP inferred from experiment; IEA electronic annotation

Genes annotated directly (1):
- CKL6 (casein kinase I-like 6): located in, EXP PMID:19941015; IEA
